# cardiac muscle cell-cardiac muscle cell adhesion (GO:0086042)

Organism: Homo sapiens
Source: miEAA, GO Annotations indirect mature

microRNAs (7):
- hsa-miR-24-3p
- hsa-miR-25-3p
- hsa-miR-29a-3p
- hsa-miR-29b-3p
- hsa-miR-29c-3p
- hsa-miR-335-5p
- hsa-miR-7-5p
